Organism: Homo sapiens
Source: Rat Genome Database disease ontology annotations
Evidence codes: EXP inferred from experiment; IAGP association of genotype and phenotype; ISS sequence or structural similarity

Genes annotated directly (1):
- WNT7A (Wnt family member 7A): EXP from CTD; IAGP from ClinVar; IAGP from OMIM; 3 more

Disease: Fuhrmann syndrome
A bone development disease that is characterized by bowing of the femora, aplasia or hypoplasia of the fibulae and poly-, oligo-, and syndactyly that has material basis in autosomal recessive inheritance of homozygous mutation in the Wnt family member 7A (WNT7A) gene on chromosome 3p25.
Identifier: DOID:0090067
Synonyms: FIBULAR APLASIA OR HYPOPLASIA, FEMORAL BOWING AND POLY-, SYN-, AND OLIGODACTYLY
Parent terms: is a autosomal recessive disease; is a bone development disease; is a syndrome; is a Congenital Foot Deformities; is a Congenital Hand Deformities
